Organism: Homo sapiens
Source: Harmonizome dataset DISEASES Text-mining Gene-Disease Association Evidence Scores
Set type: disease
Association: gene-disease associations from automated text-mining of biomedical literature
Measurement: association by text-mining

Genes (86):
ERAS FOXL1 NODAL MCTP2 MBTPS1 NKX2-5 CPLX3 SMYD1 MFAP4 BMPER HAND1 B3GLCT FOXC2 EED GDF3 FOXP1 CTHRC1 GJA1 RAI1 AMHR2 CELA2A BMP3 EOMES BMP5 FOXF1
SMC1A TBX2 ADCY5 KLHL17 TNNI3 OPN3 SCO2 TBX1 NOTCH1 NALF2 MLX ACVR2A TNFRSF4 GPT JAG1 TBX5 HMGA2 S100B PCCA RHOB CDH2 PER1 EFS ROCK1P1 NCOA2
HMOX2 CAMK2G ARRB1 CABIN1 SLC6A1 ROCK1 HSF4 INHA ACVRL1 TEF FGF19 SCN3A ACE ACO2 GLS CDC25A ESAM PLN SCN8A PTGES OR4F29 HDAC2 ETS1 GATA4 NFAT5
TNNT2 NRG1 PLAT PAH ERBB4 GLS2 NPPA MNX1 CTSC ALB PIDD1

Gene list: hypoplastic left heart syndrome
A congenital heart disease characterized by abnormal development of the left-sided structures of the heart. (Human Disease Ontology, DOID_9955)
